Gene set: decreased testis weight
Species: Mus musculus (genes given as human orthologs)
Database: Harmonizome dataset MPO Gene-Phenotype Associations
Description: reduced average weight of the male reproductive glands (Mammalian Phenotype Ontology, MP_0004852)
Link: http://www.informatics.jax.org/searches/Phat.cgi?id=MP:0004852
Set type: phenotype
Association: gene-phenotype associations from phenotyping studies of knockout mice
Measurement: association by various assays depending on phenotype

Genes (201):
ACVR2A, ADIPOR2, ADRA1B, AGO4, AHR, AKAP9, ALKBH1, ALKBH5, AR, ARL4A, ASPM, ASZ1, ATAT1, ATR, BAX, BCL2L2, BCO2, BGLAP, BMAL1, BMP8B, BOLL, BUB1, CADM1, CAMK4, CCNA1,
CCND2, CDK4, CDKN2A, CHTF18, CIB1, CNBD2, CNOT7, CPEB1, CREM, CRISP1, CTSV, CUL4A, CYP19A1, DDX25, DEDD, DHH, DMC1, DMRTC2, DND1, DPY19L2, DYNLT2, EGR1, EGR4, EHD1, EHD4,
EIF2S2, EIF4G3, ELOVL2, ENO4, EPB41L2, ESR1, ETV5, EXO1, FADS2, FANCA, FANCC, FANCG, FNDC3A, FSHB, FSHR, FYN, GAL, GAL3ST1, GHR, GJA1, GNRHR, GOLGA3, GPRC6A, GTF2A1, HIP1,
HORMAD1, HORMAD2, HSF2, HSP90AA1, HSPA2, HSPA4, ING2, INHBA, JMJD1C, KATNAL1, KDM3A, KIF18A, KISS1, KISS1R, KIT, KITLG, LAMA2, LEP, LHCGR, LIMK2, LIPE, LOC101929327, M1AP, MAD2L2, MAP2,
MARK2, MCM8, MEI4, MEIOB, MNS1, MOV10L1, MSH4, MSH5, MYBL1, NANOS2, NANOS3, NCOA2, NKX2-1, NOS1, NPHP1, NR0B1, NR0B2, NR2C2, NR5A1, NXF2, OTX2, OVOL1, PAFAH1B2, PAPOLB, PATZ1,
PAX8, PCSK1, PHF13, PICK1, PIN1, PIWIL1, PIWIL2, PIWIL4, PLK4, PRDM1, PRDM9, PRDX4, PROKR2, PSAP, PTDSS2, PTH2, PTP4A2, PTTG1, PUM1, PUM2, RABL2A, RAD18, RAD51C, ROR2, RXFP1,
RXFP2, SAFB, SEPTIN12, SH2B1, SIRT1, SLC19A2, SLC25A31, SMC1B, SNORD50A, SNORD50B, SNRPE, SOHLH1, SOX3, SOX8, SPATA22, SPINK2, SPMAP2, SPO11, STRBP, STUB1, STX2, SULT1E1, SUN1, SYCE2, SYCP1,
SYCP2, SYCP3, TAF4B, TAF7L, TASP1, TBC1D20, TBPL1, TDRD5, TDRD9, TERT, TEX14, TEX15, TKT, TMF1, TNF, TP53, TPST2, UBE2B, UBE3A, UTP14C, VGF, VPS54, XPA, ZC3HC1, ZNF274,
ZNF384
